Organism: Homo sapiens
Source: Enrichr library Pfam InterPro Domains
Set type: genes whose proteins contain a domain or belong to a family
Resource: ftp://ftp.ebi.ac.uk/pub/databases/interpro/

Genes (30):
EPB41, EPB41L1, EPB41L2, EPB41L3, EPB41L4B, EPB41L5, EZR, FARP1, FARP2, FERMT2, FRMD1, FRMD3, FRMD4A, FRMD4B, FRMD5, FRMD6, FRMD7, FRMPD2, IPR000299, MSN, MYLIP, NF2, PTPN13, PTPN14, PTPN21,
PTPN3, PTPN4, RDX, TLN1, TLN2

Gene list: Band 4.1 N
